# p53 targets

Organism: Homo sapiens
Source: Enrichr library Enrichr Users Contributed Lists 2020
Set type: gene lists contributed by users
Resource: https://maayanlab.cloud/Enrichr

Genes (120):
ABCB1 ACTA2 AIFM2 ANLN APAF1 APC ARID3A ATF3 BAX BBC3 BCL2L14 BCL6 BDKRB2 BID BIRC5 BNIP3L BTG2 CASP1 CASP6 CAV1 CCNG1 CCNK CD82 CDC25C CDKN1A
CHMP4C COL18A1 CRYZ CTSD CX3CL1 DDB2 DDIT4 DDR1 DKK1 DNMT1 DUSP1 DUSP5 EDN2 EEF1A1 EEF1A1P5 EGFR EPHA2 FANCC FAS FDXR GABBR1 GADD45A GDF15 GML GPX1
HGF HIC1 HRAS HSP90AB1 HSP90AB3P HSPA8 HTT IER3 IGFBP3 IRF5 KRT8 LGALS3 LIF MAD1L1 MDM2 MET MLH1 MMP2 MSH2 NDRG1 NLRC4 NOS3 ODC1 P2RX6 PCBP4
PCNA PERP PLAGL1 PLK2 PLK3 PML PMS2 PPM1J PRDM1 PRKAB1 PTEN PTK2 PYCARD RABGGTA RB1 RNF144B RPS27L RRM2B S100A2 SCARA3 SCD SCN3B SERPINB5 SERPINE1 SESN1
SFN SH2D1A SLC38A2 STEAP3 TAP1 TGFA TNFRSF10A TNFRSF10B TNFRSF10C TNFRSF10D TP53 TP53INP1 TP63 TP73 TRIAP1 TRPM2 TSC2 TYRP1 VCAN VDR
